Organism: Caenorhabditis elegans
Source: TF2DNA, genes with a predicted binding site upstream (part 3 of 3)

Predicted targets, continued:
smf-1, smf-3, smg-2, smg-3, smg-5, smg-6, smg-7, smg-9, smn-1, sms-1, sms-5, smu-1, smu-2, smz-1, sna-3, snai-1, snap-1, snb-1, snb-2, snf-11, snf-12, sng-1, snpc-1.2, snpc-1.3, snpc-1.4,
snpc-3.4, snr-1, snr-3, snrp-3, snrp-40.2, snt-4, snt-7, snx-13, snx-17, snx-27, snx-3, soc-2, sod-3, sod-5, sodh-2, sol-1, sol-2, sop-2, sop-3, sor-3, sorb-1, sorf-2, sosi-1, sox-2, spas-1,
spc-2, spch-2, spcs-2, spcs-3, spd-3, spe-12, spe-18, spe-19, spe-27, spe-29, spe-36, spe-38, spe-4, spe-41, spe-42, spe-43, spe-46, spe-55, spe-57, spe-58, spex-1, spex-2, spex-3, spgt-1, sph-1,
spig-16, spig-18, spig-3, spig-4, spig-5, spig-6, spin-1, spin-3, spk-1, spl-1, spl-2, spo-11, spon-1, spot-1, spp-10, spp-13, spp-16, spp-20, spp-22, spp-24, spp-25, spp-4, spp-5, spp-8, spr-2,
sprp-4, spsb-2, sptl-1, sptl-2, spv-1, sqr-1, sqrd-1, sqv-1, sqv-3, sqv-4, sra-1, sra-12, sra-17, sra-2, sra-21, sra-25, sra-26, sra-27, sra-30, sra-32, sra-33, sra-35, sra-36, sra-4, sra-6,
sra-9, srab-10, srab-12, srab-13, srab-14, srab-16, srab-2, srab-20, srab-21, srab-23, srab-24, srab-25, srab-26, srab-7, srab-8, srap-1, srb-1, srb-11, srb-12, srb-15, srb-16, srb-18, srb-19, srb-2, srb-3,
srb-5, srb-6, srb-7, srb-8, srb-9, srbc-11, srbc-12, srbc-13, srbc-14, srbc-15, srbc-18, srbc-19, srbc-21, srbc-22, srbc-25, srbc-26, srbc-27, srbc-29, srbc-30, srbc-31, srbc-33, srbc-34, srbc-36, srbc-37, srbc-40,
srbc-43, srbc-44, srbc-45, srbc-48, srbc-5, srbc-54, srbc-56, srbc-59, srbc-6, srbc-63, srbc-64, srbc-65, srbc-7, srbc-71, srbc-76, srbc-77, srbc-78, srbc-82, srbc-84, srbc-9, srd-12, srd-15, srd-16, srd-17, srd-18,
srd-19, srd-2, srd-21, srd-26, srd-27, srd-28, srd-29, srd-31, srd-33, srd-34, srd-35, srd-38, srd-4, srd-40, srd-42, srd-43, srd-48, srd-50, srd-51, srd-55, srd-56, srd-59, srd-61, srd-63, srd-64,
srd-68, srd-69, srd-70, srd-75, srdf-2.1, srdf-3, srdh-1, sre-1, sre-11, sre-13, sre-15, sre-16, sre-21, sre-22, sre-28, sre-3, sre-37, sre-45, sre-47, sre-5, sre-51, sre-52, sre-56, sre-6, sre-7,
sre-8, sre-9, srf-5, srg-1, srg-11, srg-15, srg-22, srg-25, srg-26, srg-3, srg-30, srg-31, srg-32, srg-33, srg-34, srg-41, srg-42, srg-46, srg-47, srg-51, srg-53, srg-54, srg-55, srg-56, srg-57,
srg-58, srg-61, srg-65, srg-66, srg-69, srg-8, srg-9, srh-1, srh-100, srh-102, srh-104, srh-105, srh-11, srh-111, srh-118, srh-119, srh-122, srh-125, srh-130, srh-131, srh-132, srh-133, srh-134, srh-136, srh-137,
srh-139, srh-145, srh-159, srh-16, srh-165, srh-166, srh-169, srh-17, srh-170, srh-171, srh-174, srh-178, srh-179, srh-18, srh-181, srh-183, srh-184, srh-186, srh-192, srh-193, srh-195, srh-199, srh-2, srh-201, srh-203,
srh-204, srh-206, srh-207, srh-208, srh-209, srh-211, srh-213, srh-214, srh-216, srh-219, srh-22, srh-220, srh-223, srh-228, srh-229, srh-23, srh-231, srh-233, srh-234, srh-235, srh-236, srh-239, srh-241, srh-243, srh-244,
srh-246, srh-247, srh-25, srh-250, srh-251, srh-252, srh-255, srh-257, srh-258, srh-264, srh-268, srh-270, srh-275, srh-276, srh-278, srh-281, srh-286, srh-287, srh-290, srh-291, srh-296, srh-297, srh-298, srh-3, srh-30,
srh-300, srh-304, srh-305, srh-31, srh-32, srh-35, srh-36, srh-39, srh-40, srh-41, srh-42, srh-44, srh-45, srh-48, srh-49, srh-5, srh-50, srh-55, srh-57, srh-59, srh-60, srh-63, srh-69, srh-72, srh-76,
srh-79, srh-89, srh-95, sri-1, sri-10, sri-17, sri-19, sri-2, sri-21, sri-25, sri-26, sri-27, sri-29, sri-30, sri-31, sri-32, sri-34, sri-39, sri-4, sri-45, sri-46, sri-50, sri-51, sri-53, sri-57,
sri-65, sri-66, sri-69, sri-7, sri-70, sri-73, sri-74, sri-77, srj-1, srj-13, srj-15, srj-16, srj-19, srj-20, srj-21, srj-22, srj-24, srj-25, srj-27, srj-32, srj-37, srj-38, srj-4, srj-45, srj-5,
srj-57, srj-7, srj-8, srj-9, srlf-10, srlf-11, srlf-12, srlf-13, srlf-14, srlf-15, srlf-16, srlf-17, srlf-2, srlf-24, srlf-27, srlf-3, srlf-31, srlf-34, srlf-37, srlf-4, srlf-5, srlf-6, srlf-9, srm-1, srm-2,
srm-3, srm-6, srn-1, sro-1, srp-1, srp-3, srp-6, srr-1, srr-3, srr-8, srsx-1, srsx-11, srsx-13, srsx-15, srsx-16, srsx-18, srsx-24, srsx-25, srsx-26, srsx-28, srsx-29, srsx-3, srsx-31, srsx-34, srsx-35,
srsx-6, srsx-7, srsx-8, srsx-9, srsy-1, srsy-2, srt-1, srt-11, srt-12, srt-14, srt-17, srt-18, srt-2, srt-22, srt-25, srt-3, srt-31, srt-32, srt-35, srt-41, srt-43, srt-45, srt-47, srt-49, srt-5,
srt-53, srt-54, srt-55, srt-56, srt-59, srt-6, srt-62, srt-63, srt-64, srt-65, srt-67, srt-68, srt-69, srt-70, srt-73, srtx-1, sru-1, sru-13, sru-16, sru-17, sru-18, sru-2, sru-20, sru-27, sru-28,
sru-29, sru-30, sru-35, sru-36, sru-37, sru-39, sru-4, sru-40, sru-42, sru-48, sru-6, sru-7, srv-1, srv-10, srv-12, srv-15, srv-17, srv-19, srv-2, srv-21, srv-27, srv-31, srv-32, srv-34, srv-5,
srv-7, srv-8, srw-10, srw-101, srw-102, srw-103, srw-107, srw-108, srw-11, srw-112, srw-113, srw-119, srw-120, srw-121, srw-122, srw-123, srw-127, srw-130, srw-133, srw-136, srw-138, srw-141, srw-142, srw-143, srw-144,
srw-145, srw-17, srw-20, srw-21, srw-23, srw-24, srw-29, srw-3, srw-32, srw-34, srw-36, srw-38, srw-39, srw-40, srw-41, srw-43, srw-47, srw-48, srw-53, srw-57, srw-58, srw-59, srw-6, srw-61, srw-62,
srw-63, srw-66, srw-68, srw-69, srw-71, srw-76, srw-82, srw-84, srw-86, srw-87, srw-88, srw-89, srw-91, srw-95, srx-10, srx-105, srx-108, srx-111, srx-112, srx-113, srx-114, srx-115, srx-118, srx-12, srx-120,
srx-122, srx-125, srx-128, srx-129, srx-13, srx-130, srx-131, srx-133, srx-134, srx-136, srx-137, srx-14, srx-17, srx-2, srx-23, srx-24, srx-26, srx-29, srx-33, srx-34, srx-35, srx-36, srx-39, srx-41, srx-43,
srx-45, srx-46, srx-47, srx-48, srx-5, srx-53, srx-54, srx-55, srx-60, srx-62, srx-63, srx-67, srx-7, srx-73, srx-76, srx-78, srx-80, srx-82, srx-85, srx-86, srx-87, srx-89, srx-9, srx-90, srx-92,
srx-93, srx-97, srx-98, srxa-12, srxa-13, srxa-15, srxa-16, srxa-18, srxa-19, srxa-6, srxa-7, srxa-9, srz-1, srz-10, srz-100, srz-101, srz-11, srz-15, srz-16, srz-18, srz-19, srz-24, srz-28, srz-31, srz-32,
srz-4, srz-42, srz-43, srz-44, srz-48, srz-53, srz-56, srz-6, srz-61, srz-63, srz-64, srz-66, srz-67, srz-70, srz-72, srz-79, srz-8, srz-82, srz-83, srz-9, srz-91, srz-94, srz-95, srz-97, ssna-1,
ssp-10, ssp-19, ssp-28, ssp-32, ssp-34, ssq-3, ssq-4, sss-1, ssu-1, ssu-2, ssup-72, stam-1, stdh-1, stdh-2, stdh-3, stg-1, stha-3, sti-1, stl-1, stn-1, sto-4, str-103, str-108, str-111, str-113,
str-114, str-115, str-118, str-120, str-124, str-129, str-130, str-131, str-134, str-135, str-136, str-138, str-139, str-140, str-144, str-146, str-148, str-153, str-154, str-156, str-16, str-162, str-164, str-166, str-168,
str-172, str-173, str-174, str-178, str-18, str-180, str-181, str-182, str-183, str-185, str-193, str-198, str-2, str-20, str-205, str-206, str-221, str-222, str-223, str-230, str-232, str-236, str-240, str-243, str-246,
str-247, str-250, str-252, str-253, str-254, str-255, str-262, str-264, str-265, str-267, str-27, str-28, str-3, str-30, str-37, str-38, str-4, str-40, str-43, str-44, str-45, str-47, str-5, str-52, str-56,
str-57, str-61, str-63, str-64, str-7, str-71, str-73, str-74, str-76, str-78, str-82, str-83, str-84, str-9, str-90, str-93, str-94, str-96, str-97, str-99, strl-1, strm-1, stt-3, subs-4, sucg-1,
such-1, suco-1, suex-2, suf-1, sul-2, sulp-1, sulp-5, sulp-6, sulp-8, sumv-1, sun-1, sup-10, sup-17, sup-18, sup-35, supr-1, sups-1, sur-6, sur-7, suro-1, sut-1, sut-2, svct-1, svh-11, swah-1,
swan-2, swd-2.2, swsn-2.2, swsn-7, swsn-9, swt-2, swt-3, syd-1, syd-2, syd-9, syf-1, syf-2, syg-2, sym-1, sym-2, syp-2, syp-3, syp-6, sysm-1, syx-17, syx-5, syx-6, szy-20, T01B10.5, T01B7.5,
T01C1.4, T01C3.2, T01C3.3, T01C4.8, T01D1.3, T01D1.4, T01G1.4, T01H3.2, T01H3.5, T02B11.9, T02C1.1, T02C1.2, T02D1.4, T02E9.5, T02E9.6, T02G5.15, T02G5.4, T02G6.7, T02H6.1, T02H6.11, T02H6.3, T02H6.4, T02H6.9, T03D3.5, T03D8.6,
T03E6.2, T03E6.9, T03F1.11, T03F1.12, T03F6.4, T03F6.7, T03F7.5, T03F7.6, T03F7.7, T03G11.10, T03G11.9, T03G6.1, T04A11.1, T04A11.2, T04A11.4, T04A11.5, T04A6.1, T04A6.3, T04A6.5, T04A8.13, T04A8.18, T04A8.7, T04A8.8, T04B2.3, T04B2.8,
T04B8.2, T04B8.5, T04C12.9, T04C9.1, T04D1.2, T04D3.1, T04D3.5, T04F3.1, T04F3.3, T04F3.4, T04F8.2, T04G9.4, T04G9.6, T04G9.7, T04H1.5, T05A10.6, T05A12.4, T05A12.6, T05A7.1, T05A8.1, T05A8.2, T05B4.10, T05B4.13, T05B4.4, T05B4.8,
T05B4.9, T05B9.1, T05B9.2, T05C1.1, T05C1.2, T05C1.3, T05C1.5, T05C12.1, T05C3.2, T05D4.2, T05D4.5, T05E12.8, T05E12.9, T05E7.1, T05E7.4, T05F1.11, T05F1.13, T05F1.15, T05G5.1, T05G5.4, T05G5.5, T05H10.8, T05H4.11, T05H4.3, T05H4.4,
T06A10.106, T06A4.1, T06D10.3, T06D4.6, T06D8.2, T06E4.5, T06E6.15, T06F4.1, T06G6.3, T07A5.1, T07A5.7, T07A9.12, T07C12.10, T07C4.3, T07D1.5, T07D10.1, T07D10.3, T07D3.3, T07D3.4, T07D3.6, T07D4.2, T07D4.5, T07E3.2, T07F10.5, T07F12.1,
T07F12.2, T07F12.4, T07F8.1, T07F8.4, T07G12.8, T07H3.10, T07H6.4, T08A9.13, T08B1.1, T08B2.11, T08B2.12, T08B2.15, T08B2.3, T08B2.4, T08B6.1, T08B6.9, T08D10.3, T08D10.4, T08D2.2, T08D2.4, T08D2.5, T08E11.1, T08E11.8, T08G11.3, T08G2.2,
T08G3.13, T08G5.15, T08G5.2, T08H10.3, T09A5.14, T09A5.15, T09A5.4, T09B4.2, T09B4.7, T09B4.8, T09B9.1, T09B9.3, T09B9.4, T09D3.3, T09D3.8, T09E11.10, T09F3.5, T09F5.1, T09F5.2, T10B10.8, T10B11.6, T10B5.4, T10B9.14, T10D4.1, T10D4.14,
T10D4.7, T10E9.2, T10E9.5, T10E9.6, T10E9.8, T10F2.5, T10G3.8, T10H4.4, T10H9.1, T10H9.8, T11B7.1, T11B7.2, T11F8.2, T11F8.4, T11F9.1, T11F9.21, T11F9.22, T11F9.7, T11G6.2, T11G6.3, T11G6.4, T11G6.5, T12A2.3, T12A7.9, T12B5.14,
T12D8.10, T12D8.5, T12D8.9, T12F5.2, T12G3.6, T13B5.9, T13C2.2, T13C2.3, T13C2.7, T13C5.2, T13F2.2, T13F3.6, T13F3.8, T13G4.1, T13G4.7, T13H5.1, T13H5.8, T14A8.2, T14B4.1, T14B4.3, T14G12.11, T14G12.6, T14G8.2, T14G8.4, T15B12.1,
T15B7.10, T15B7.14, T15B7.17, T15B7.8, T15D6.11, T15D6.8, T15H9.4, T15H9.5, T16A1.4, T16A9.3, T16A9.5, T16D1.1, T16G1.18, T16G1.3, T16G1.7, T16G1.9, T16G12.1, T16G12.10, T16G12.6, T16G12.9, T17H7.7, T19A5.3, T19A6.1, T19A6.4, T19B10.12,
T19B10.2, T19B10.5, T19B4.5, T19C3.2, T19C3.5, T19C3.6, T19C4.1, T19C9.8, T19D12.10, T19D12.2, T19D12.9, T19D2.3, T19E7.6, T19H12.12, T19H12.2, T19H12.3, T19H5.6, T19H5.7, T20B12.3, T20B12.4, T20B12.5, T20D4.11, T20D4.15, T20D4.3, T20D4.7,
T20D4.8, T20F10.5, T20F5.7, T20F5.8, T20F7.5, T20G5.8, T21B10.4, T21B4.15, T21B6.3, T21C9.11, T21C9.13, T21C9.6, T21D9.2, T21E12.5, T21E8.7, T21G5.2, T22B11.3, T22B2.1, T22B7.3, T22C1.12, T22C1.5, T22C1.8, T22C1.9, T22C8.1, T22C8.4,
T22C8.6, T22D1.17, T22D1.18, T22D1.3, T22D1.5, T22D1.8, T22E5.6, T22E5.7, T22F3.8, T22F7.1, T22F7.3, T22F7.5, T22G5.1, T22G5.3, T22H2.4, T23B12.5, T23B3.1, T23B3.5, T23B5.3, T23B7.2, T23D5.8, T23D8.3, T23E1.2, T23E1.3, T23E7.2,
T23E7.6, T23F1.3, T23F4.1, T23F4.5, T23F6.3, T23G11.10, T23G11.4, T23G5.3, T23G7.3, T23H2.3, T24A6.16, T24A6.17, T24A6.2, T24B8.4, T24C12.1, T24C12.3, T24C12.4, T24C2.5, T24C4.2, T24C4.3, T24C4.5, T24D3.2, T24D5.2, T24D5.3, T24D5.5,
T24D5.6, T24E12.12, T24E12.2, T24H7.2, T25B2.1, T25B2.2, T25B2.3, T25B2.4, T25B6.3, T25B6.5, T25B9.11, T25B9.4, T25B9.6, T25D1.1, T25D1.2, T25D10.1, T25D3.3, T25D3.4, T25E12.6, T25E4.2, T25F10.1, T25F10.3, T25G12.1, T25G12.11, T25G3.1,
T26A8.3, T26C11.3, T26C11.4, T26C11.8, T26C12.2, T26C5.3, T26E3.10, T26E3.5, T26E3.8, T26E4.18, T26E4.7, T26E4.9, T26G10.4, T26H10.2, T26H5.10, T26H5.11, T26H5.4, T26H5.9, T26H8.4, T27A1.1, T27A1.3, T27A10.2, T27A10.5, T27A3.8, T27A8.4,
T27A8.7, T27C5.12, T27D12.6, T27E4.5, T27E7.3, T27E7.9, T27E9.2, T27E9.6, T27F6.1, T27F7.12, T28A11.13, T28A11.18, T28A11.4, T28A11.6, T28A8.3, T28A8.6, T28B4.2, T28B8.4, T28C12.5, T28C6.11, T28C6.3, T28D9.12, T28F2.1, T28F3.5, T28F3.8,
T28F3.9, T28F4.1, T28F4.4, T28F4.6, T28H10.2, T28H11.7, T28H11.8, taap-1, taco-1, tads-1, taf-10, taf-11.2, taf-12, taf-2, taf-3, taf-5, taf-8, taf-9, tag-123, tag-124, tag-131, tag-138, tag-151, tag-18, tag-229,
tag-234, tag-266, tag-272, tag-273, tag-275, tag-276, tag-280, tag-290, tag-307, tag-322, tag-329, tag-335, tag-344, tag-77, tap-1, tat-1, tat-2, tat-5, tat-6, tax-2, tba-1, tba-4, tba-5, tba-6, tba-7,
tba-8, tba-9, tbb-2, tbb-6, tbc-10, tbc-11, tbc-13, tbc-16, tbc-18, tbc-19, tbc-2, tbc-9, tbcb-1, tbce-1, tbck-1, tbh-1, tbx-11, tbx-34, tbx-35, tbx-37, tbx-39, tbx-41, tbx-43, tbx-7, tceb-3,
tcer-1, tctn-1, tdo-2, tdpo-1, tebp-1, tebp-2, tep-1, test-1, tfbm-1, tgn-38, tgt-1, thn-2, thn-3, thoc-1, thoc-2, thoc-3, tiar-1, tiar-2, tif-1A, tig-3, tin-10, tin-13, tin-9.1, tipn-1, tir-1,
tkr-1, tkr-2, tlf-1, tli-1, tlk-1, tln-1, tmbi-4, tmed-13, tmed-3, tmem-132, tmem-138, tmem-145, tmem-17, tmem-231, tmem-24, tmem-39, tni-1, tnsl-1, tnt-2, toc-1, tofu-4, tofu-5, tofu-7, tom-1, tomm-7,
tomm-70, top-3A, tor-1, tos-1, tost-1, tpan-1, tph-1, tpst-1, tpst-2, tra-2, tra-3, trak-1, tram-1, trap-1, trap-3, trcs-1, trd-1, tre-1, tre-3, tres-1, trf-2, trh-1, tric-1B.1, trk-1, trp-4,
trpa-1, trpa-2, trpl-2, trpp-10, trpp-3, trpp-4, trpp-6, trpp-8, trul-1, trx-1, trx-2, trx-3, trx-4, trx-5, try-10, try-11, try-14, try-16, try-3, try-4, try-5, try-7, tsct-1, tsg-101, tsn-1,
tsp-11, tsp-14, tsp-17, tsp-21, tsp-4, tsp-5, ttbk-2.2, ttc-37, ttc-39B, tth-1, ttll-11, ttll-12, ttll-15, ttr-12, ttr-13, ttr-14, ttr-20, ttr-23, ttr-3, ttr-36, ttr-38, ttr-42, ttr-44, ttr-46, ttr-47,
ttr-50, ttr-55, ttr-56, ttr-57, ttr-58, ttr-59, ttr-6, ttr-8, ttr-9, ttx-1, ttx-3, ttyh-1, tub-1, tufm-1, tufm-2, tut-1, twf-2, twk-12, twk-13, twk-2, twk-20, twk-21, twk-22, twk-23, twk-3,
twk-30, twk-31, twk-35, twk-39, twk-4, twk-40, twk-44, twk-48, twk-8, twk-9, twnk-1, txbp-3, txdc-12.1, txdc-12.2, txdc-15, txdc-17, txdc-9, txt-10, txt-14, txt-17, txt-19, txt-2, txt-5, txt-6, tyms-1,
tyr-3, ubc-12, ubc-24, ubc-7, ubc-8, ubh-3, ubq-1, ubq-2, ubql-1, ubxn-1, ucp-4, ucr-2.1, ucr-2.2, ucr-2.3, uev-2, ufbp-1, ufd-1, ufd-3, uggt-1, ugt-1, ugt-13, ugt-14, ugt-15, ugt-17, ugt-18,
ugt-19, ugt-2, ugt-20, ugt-21, ugt-22, ugt-25, ugt-29, ugt-3, ugt-31, ugt-32, ugt-34, ugt-35, ugt-37, ugt-38, ugt-39, ugt-4, ugt-44, ugt-48, ugt-49, ugt-51, ugt-53, ugt-54, ugt-56, ugt-58, ugt-59,
ugt-6, ugt-60, ugt-62, ugt-64, ugt-67, ugt-7, ugt-8, ugt-9, ugtp-1, ula-1, ule-2, ule-3, ule-5, ulp-2, ulp-4, unc-103, unc-105, unc-108, unc-120, unc-13, unc-130, unc-16, unc-17, unc-23, unc-24,
unc-26, unc-27, unc-29, unc-30, unc-31, unc-34, unc-39, unc-4, unc-41, unc-43, unc-51, unc-52, unc-53, unc-55, unc-57, unc-58, unc-63, unc-68, unc-69, unc-70, unc-73, unc-76, unc-78, unc-79, unc-8,
unc-80, unc-82, unc-83, unc-89, unc-93, unc-95, unc-96, unc-97, uncp-18, upp-1, urb-1, use-1, uso-1, usp-14, usp-33, usp-39, usp-48, usp-5, usp28, utp-20, utx-1, vab-1, vab-10, vab-2, vab-23,
vab-8, vap-2, vav-1, VB0393L.2, VB0395L.1, vbh-1, VC27A7L.1, VC5.1, VC5.2, vdac-1, vep-2, ver-1, ver-3, ver-4, vet-1, vet-2, vgln-1, vha-10, vha-11, vha-14, vha-18, vha-3, vha-4, vha-5, vha-7,
vha-9, vhl-1, vhp-1, viln-1, viro-2, vit-5, vit-6, VM106R.1, vmo-1, vps-13D, vps-16, vps-2, vps-22, vps-26, vps-32.2, vps-33.1, vps-37, vps-39, vps-4, vps-45, vps-52, vrk-1, vti-1, VW02B12L.2, vwa-8,
VY35H6BL.1, W01A11.7, W01A8.8, W01B6.3, W01C9.1, W01C9.2, W02A2.9, W02B12.1, W02B12.16, W02B3.3, W02C12.2, W02D3.12, W02D7.11, W02D7.12, W02D7.5, W02D7.8, W02D9.6, W02D9.8, W02F12.2, W02F12.8, W02H3.1, W02H3.3, W02H5.10, W02H5.11, W02H5.12,
W02H5.16, W02H5.2, W02H5.5, W03A5.2, W03B1.5, W03C9.5, W03C9.8, W03D8.1, W03D8.2, W03D8.3, W03D8.7, W03D8.9, W03F11.4, W03F11.5, W03F8.4, W03F9.1, W03G11.2, W03G11.3, W03G9.5, W03G9.9, W04A4.2, W04A4.3, W04A4.6, W04A8.1, W04A8.5,
W04B5.2, W04C9.4, W04D2.4, W04E12.2, W04E12.5, W04G3.5, W04G5.16, W04G5.3, W04G5.4, W04G5.7, W04H10.1, W04H10.2, W04H10.5, W04H10.6, W05B10.4, W05E10.2, W05F2.7, W05G11.2, W05H12.1, W05H12.4, W05H5.1, W05H9.3, W05H9.4, W06A11.4, W06D11.2,
W06D12.6, W06E11.1, W06F12.2, W06F12.3, W06G6.11, W06G6.17, W06G6.20, W07E11.1, W07E6.5, W07G4.1, W07G4.2, W07G4.5, W07G4.7, W07G4.8, W08E12.2, W08E12.9, W08F4.1, W08F4.11, W08F4.12, W08F4.13, W08G11.3, W09B6.4, W09B7.2, W09C2.7, W09C3.2,
W09C3.3, W09C3.4, W09C3.7, W09D10.4, W09G12.7, W09G12.9, W09H1.4, W10C4.1, W10C8.3, W10C8.4, W10D9.1, W10G11.2, W10G11.3, wac-1.1, wac-1.2, wago-1, wago-10, wago-2, wago-5, wah-1, warf-1, wars-1, wdfy-2, wdr-37, wdr-4,
wdr-5.1, wdr-5.2, wdr-5.3, wdr-62, wdr-83, wee-1.1, wht-2, wht-3, wht-5, wht-8, wrk-1, wrt-2, wrt-4, wrt-6, wrt-9, wshc-2, wshc-4, wshc-5, xbx-4, xbx-5, xpb-1, xpg-1, xpo-3, xrn-2, Y102A11A.2,
Y102A11A.3, Y102A5C.27, Y102E9.5, Y104H12D.2, Y105C5A.12, Y105C5A.1268, Y105C5A.1269, Y105C5A.1270, Y105C5A.1272, Y105C5A.22, Y105C5A.24, Y105C5A.508, Y105C5A.9, Y105C5B.1, Y105C5B.1418, Y105C5B.15, Y105C5B.18, Y105C5B.19, Y105C5B.5, Y105C5B.8, Y105C5B.9, Y105E8A.1, Y105E8A.13, Y105E8A.20, Y105E8A.24,
Y105E8A.28, Y105E8A.29, Y105E8A.32, Y105E8B.6, Y105E8B.7, Y105E8B.9, Y106G6D.3, Y106G6D.6, Y106G6D.8, Y106G6E.4, Y106G6G.1, Y106G6H.13, Y106G6H.8, Y106G6H.9, Y108F1.1, Y10G11A.1, Y110A2AL.1, Y110A2AL.3, Y110A2AL.4, Y110A2AL.7, Y110A2AL.9, Y110A7A.15, Y110A7A.21, Y110A7A.9, Y111B2A.1,
Y111B2A.2, Y111B2A.21, Y111B2A.27, Y111B2A.9, Y113G7A.13, Y113G7B.12, Y113G7B.15, Y113G7B.28, Y116A8A.150, Y116A8A.2, Y116A8B.1, Y116A8C.1, Y116A8C.19, Y116A8C.20, Y116A8C.23, Y116A8C.25, Y116A8C.29, Y116A8C.33, Y116A8C.37, Y116A8C.38, Y116A8C.463, Y116A8C.467, Y116A8C.9, Y116F11A.1, Y116F11B.11,
Y116F11B.14, Y119C1B.1, Y119C1B.12, Y119D3B.14, Y11D7A.10, Y11D7A.19, Y13C8A.1, Y13C8A.2, Y14H12A.1, Y14H12B.2, Y15E3A.4, Y15E3A.5, Y17D7B.4, Y17D7C.2, Y17G7B.18, Y17G7B.22, Y17G7B.23, Y17G9A.3, Y17G9A.4, Y17G9B.11, Y17G9B.2, Y17G9B.4, Y17G9B.5, Y18D10A.2, Y18D10A.21,
Y18D10A.26, Y18H1A.11, Y18H1A.15, Y18H1A.8, Y19D10A.10, Y19D10A.8, Y19D10B.1, Y19D10B.4, Y19D10B.6, Y19D2B.1, Y19D2B.2, Y1A5A.2, Y1B5A.1, Y20C6A.1, Y20C6A.4, Y22D7AL.1, Y22D7AL.13, Y22D7AL.6, Y22D7AL.7, Y22D7AR.12, Y22D7AR.14, Y22D7AR.3, Y22D7AR.6, Y22D7AR.7, Y22F5A.11,
Y23B4A.1, Y23H5B.7, Y24D9B.1, Y25C1A.14, Y25C1A.2, Y25C1A.8, Y26D4A.13, Y26D4A.17, Y26D4A.5, Y26E6A.2, Y26E6A.3, Y26G10.1, Y26G10.5, Y27F2A.11, Y27F2A.9, Y2H9A.6, Y32B12A.4, Y32B12A.5, Y32B12B.8, Y32B12C.1, Y32G9A.10, Y32G9A.13, Y32H12A.8, Y32H12A.9, Y34B4A.2,
Y34B4A.7, Y34D9A.8, Y34F4.3, Y37A1A.3, Y37A1A.4, Y37D8A.16, Y37D8A.3, Y37D8A.5, Y37E11AL.1, Y37E11AL.12, Y37E11AL.5, Y37E11AL.9, Y37E11AM.2, Y37E11AM.3, Y37E11B.2, Y37E11B.5, Y37E11B.6, Y37E3.17, Y37E3.19, Y37F4.1, Y37F4.2, Y37F4.3, Y37F4.4, Y37F4.7, Y37H2A.12,
Y37H2A.13, Y37H2A.14, Y37H2A.18, Y37H2A.7, Y37H9A.2, Y38A10A.11, Y38A10A.2, Y38A10A.7, Y38C1AA.6, Y38C1BA.4, Y38E10A.1, Y38E10A.14, Y38E10A.2, Y38E10A.22, Y38F1A.1, Y38F1A.4, Y38F2AL.12, Y38F2AR.12, Y38H6A.1, Y38H6A.3, Y38H6C.15, Y38H6C.18, Y38H6C.21, Y38H6C.24, Y38H6C.25,
Y38H6C.8, Y38H6C.9, Y38H8A.2, Y38H8A.7, Y39A1A.16, Y39A1A.17, Y39A1A.18, Y39A1A.2, Y39A1A.20, Y39A1A.27, Y39A3A.3, Y39A3B.3, Y39A3CL.7, Y39B6A.10, Y39B6A.13, Y39B6A.18, Y39B6A.29, Y39B6A.30, Y39B6A.37, Y39B6A.43, Y39C12A.9, Y39D8A.1, Y39E4B.11, Y39E4B.13, Y39E4B.5,
Y39F10A.2, Y39F10A.3, Y39F10C.2, Y39G10AR.15, Y39G10AR.9, Y39G8B.5, Y39G8B.7, Y39H10B.3, Y40A1A.2, Y40B10B.1, Y40B1A.2, Y40C5A.4, Y40H4A.2, Y40H7A.10, Y40H7A.11, Y40H7A.2, Y40H7A.3, Y40H7A.4, Y40H7A.9, Y41C4A.12, Y41C4A.8, Y41D4A.3, Y41D4A.7, Y41D4B.1, Y41D4B.17,
Y41D4B.6, Y41E3.19, Y41E3.461, Y41E3.7, Y41E3.8, Y41G9A.6, Y42H9AR.2, Y42H9AR.4, Y42H9AR.5, Y42H9B.3, Y43B11AL.1, Y43C5A.3, Y43D4A.5, Y43E12A.2, Y43E12A.3, Y43F8A.2, Y43F8B.1, Y43F8B.15, Y43F8B.17, Y43F8B.29, Y43F8B.3, Y43F8C.11, Y43F8C.13, Y43F8C.17, Y43F8C.18,
Y43F8C.3, Y43F8C.9, Y44A6D.1, Y44A6D.7, Y44E3A.1, Y45F10A.7, Y45F10B.13, Y45F10B.15, Y45F10B.59, Y45F10C.1, Y45F10C.4, Y45F10D.14, Y45F10D.15, Y45F10D.16, Y45F3A.1, Y45F3A.5, Y45F3A.8, Y45G12C.16, Y45G12C.6, Y45G5AM.5, Y46B2A.3, Y46E12BL.2, Y46G5A.14, Y46G5A.28, Y46G5A.34,
Y46G5A.36, Y46G5A.39, Y46G5A.8, Y46H3A.4, Y46H3C.4, Y46H3D.1, Y46H3D.8, Y47C4A.1, Y47D3A.1, Y47D3A.14, Y47D3A.31, Y47D3A.34, Y47D3B.12, Y47D7A.11, Y47D7A.3, Y47D7A.9, Y47D9A.1, Y47D9A.5, Y47G6A.13, Y47G6A.15, Y47G6A.25, Y47G6A.32, Y47G6A.5, Y47G6A.9, Y47G7B.2,
Y47H10A.2, Y47H10A.3, Y47H10A.5, Y47H9C.1, Y47H9C.12, Y47H9C.15, Y48A6B.10, Y48A6B.3, Y48A6C.6, Y48C3A.1, Y48C3A.20, Y48C3A.5, Y48D7A.1, Y48E1C.4, Y48G10A.2, Y48G10A.6, Y48G1A.2, Y48G1BM.6, Y48G1BM.7, Y48G1BM.9, Y48G1BR.1, Y48G1C.11, Y48G1C.13, Y48G1C.6, Y48G8AL.15,
Y48G9A.7, Y49A10A.2, Y49A3A.3, Y49A3A.4, Y49E10.10, Y49E10.18, Y49E10.21, Y49E10.30, Y49F6B.8, Y49G5A.1, Y4C6B.2, Y50D4A.3, Y50D4A.5, Y50D4C.2, Y50D4C.6, Y50D7A.11, Y50D7A.13, Y51A2A.5, Y51A2B.16, Y51A2B.2, Y51A2B.6, Y51A2D.13, Y51A2D.21, Y51A2D.8, Y51B9A.5,
Y51B9A.6, Y51B9A.9, Y51F10.4, Y51F10.7, Y51H4A.1, Y51H4A.2, Y51H4A.22, Y51H4A.25, Y51H4A.6, Y51H4A.936, Y51H4A.937, Y51H7BR.4, Y51H7C.10, Y51H7C.13, Y51H7C.3, Y51H7C.7, Y52B11A.10, Y52B11A.20, Y52B11B.1, Y52E8A.1, Y52E8A.6, Y53C10A.10, Y53C12A.10, Y53C12A.11, Y53C12B.1,
Y53F4A.2, Y53F4B.10, Y53F4B.17, Y53F4B.23, Y53F4B.24, Y53F4B.36, Y53F4B.39, Y53F4B.43, Y53F4B.51, Y53F4B.62, Y53G8AL.3, Y53G8AL.4, Y53G8B.3, Y53H1C.3, Y54E10A.11, Y54E10BL.3, Y54E2A.10, Y54E2A.4, Y54E2A.7, Y54E2A.9, Y54E5A.5, Y54E5A.8, Y54F10BM.12, Y54F10BM.13, Y54F10BM.6,
Y54F10BM.9, Y54G11A.14, Y54G11A.3, Y54G11A.4, Y54G11A.7, Y54G2A.16, Y54G2A.21, Y54G2A.27, Y54G2A.32, Y54G2A.38, Y54G2A.42, Y54G2A.44, Y54G2A.45, Y54G2A.49, Y54G2A.72, Y54G9A.7, Y55B1BL.1, Y55F3AM.11, Y55F3AM.13, Y55F3AM.21, Y55F3BR.6, Y55F3C.10, Y55F3C.13, Y55H10A.2, Y56A3A.16,
Y56A3A.28, Y56A3A.7, Y57A10A.14, Y57A10A.24, Y57A10A.3, Y57A10A.4, Y57A10A.5, Y57A10A.8, Y57A10B.7, Y57A10C.1, Y57A10C.10, Y57A10C.9, Y57E12B.1, Y57E12B.4, Y57G11A.5, Y57G11B.2, Y57G11B.6, Y57G11C.1130, Y57G11C.20, Y57G11C.23, Y57G11C.33, Y57G11C.40, Y57G11C.46, Y57G11C.48, Y57G11C.5,
Y57G11C.7, Y59A8B.12, Y59A8B.21, Y59A8B.25, Y59A8B.8, Y59C2A.1, Y59C2A.3, Y59E9AL.4, Y59E9AR.7, Y59H11AM.1, Y59H11AM.4, Y59H11AR.3, Y5F2A.3, Y5H2A.1, Y60A9.1, Y60A9A.1, Y60C6A.1, Y61A9LA.1, Y61A9LA.3, Y61A9LA.4, Y62E10A.13, Y62F5A.10, Y62F5A.9, Y62H9A.11, Y62H9A.14,
Y62H9A.2, Y64G10A.1, Y64G10A.10, Y64G10A.7, Y65B4A.4, Y65B4A.9, Y65B4BL.1, Y66D12A.10, Y66D12A.11, Y66D12A.24, Y66D12A.30, Y66D12A.6, Y67A10A.15, Y67A6A.1, Y67D8B.1, Y67D8B.3, Y67D8C.6, Y67D8C.9, Y67H2A.10, Y67H2A.2, Y67H2A.7, Y69A2AR.16, Y69A2AR.18, Y69A2AR.19, Y69A2AR.23,
Y69A2AR.24, Y69A2AR.28, Y69A2AR.32, Y69H2.9, Y6B3B.1, Y6D1A.2, Y6E2A.1, Y6E2A.10, Y6E2A.5, Y6G8.16, Y6G8.5, Y6G8.8, Y70C5B.2, Y71A12B.11, Y71A12B.12, Y71A12B.15, Y71A12B.2, Y71A12B.24, Y71A12B.25, Y71A12B.3, Y71A12B.8, Y71F9AL.1, Y71F9AL.11, Y71F9AL.6, Y71F9AL.7,
Y71F9AL.9, Y71F9AM.8, Y71F9B.13, Y71F9B.2, Y71F9B.9, Y71G12A.4, Y71G12B.22, Y71G12B.27, Y71G12B.28, Y71G12B.35, Y71G12B.5, Y71H2AM.1, Y71H2AM.11, Y71H2AM.20, Y71H2AR.2, Y71H2B.4, Y71H2B.8, Y73B3A.18, Y73B3A.4, Y73B3A.7, Y73B3B.1, Y73B6A.1, Y73B6A.2, Y73B6A.3, Y73B6A.6,
Y73B6BL.12, Y73B6BL.14, Y73B6BL.22, Y73B6BL.23, Y73B6BL.27, Y73B6BL.28, Y73B6BL.29, Y73C8B.1, Y73C8B.2, Y73C8B.3, Y73C8B.5, Y73C8C.3, Y73F4A.1, Y73F4A.2, Y73F8A.10, Y73F8A.22, Y73F8A.26, Y73F8A.32, Y73F8A.33, Y73F8A.36, Y75B12B.10, Y75B12B.13, Y75B12B.8, Y75B7B.1, Y75B8A.39,
Y75B8A.6, Y75D11A.3, Y76B12C.3, Y76B12C.6, Y76G2A.2, Y77E11A.12, Y77E11A.16, Y77E11A.7, Y77E11A.8, Y79H2A.12, Y79H2A.2, Y79H2A.3, Y7A5A.13, Y7A5A.2, Y7A5A.20, Y7A5A.3, Y7A5A.8, Y7A5A.9, Y7A9A.1, Y80D3A.16, Y80D3A.8, Y80D4G.1, Y81B9A.2, Y81B9A.4, Y81G3A.1,
Y82E9BL.1, Y82E9BL.12, Y82E9BL.18, Y82E9BL.19, Y82E9BL.2, Y82E9BL.3, Y82E9BL.5, Y82E9BR.10, Y82E9BR.19, Y82E9BR.20, Y82E9BR.3, Y82E9BR.5, Y82E9BR.7, Y82E9BR.8, Y82E9BR.9, Y87G2A.19, Y87G2A.2, Y87G2A.20, Y8A9A.2, Y92H12A.3, Y92H12BL.1, Y92H12BL.4, Y92H12BR.2, Y92H12BR.3, Y94A7B.11,
Y94H6A.3, Y95B8A.6, Y95D11A.1, Y97E10AL.1, Y97E10AR.2, Y97E10AR.8, Y97E10C.1, Y9C2UA.1, Y9C9A.13, Y9C9A.16, yif-1, ykt-6, ythc-2, ZC101.1, ZC116.1, ZC13.1, ZC132.2, ZC132.9, ZC15.10, ZC15.5, ZC178.2, ZC190.2, ZC190.6, ZC190.7, ZC190.8,
ZC196.2, ZC196.5, ZC196.8, ZC196.9, ZC204.12, ZC204.13, ZC204.14, ZC204.17, ZC21.6, ZC21.8, ZC239.13, ZC239.14, ZC239.15, ZC239.16, ZC239.17, ZC239.4, ZC250.2, ZC250.5, ZC262.2, ZC302.3, ZC317.6, ZC373.2, ZC376.8, ZC395.4, ZC395.5,
ZC404.16, ZC404.2, ZC412.10, ZC412.3, ZC412.4, ZC412.5, ZC412.8, ZC434.4, ZC434.8, ZC443.1, ZC443.2, ZC443.3, ZC449.1, ZC449.2, ZC449.8, ZC477.3, ZC477.7, ZC504.1, ZC513.1, ZC513.14, ZC513.2, ZC518.4, ZC53.2, ZC53.4, ZC581.10,
ZC581.9, ZC84.7, zeel-1, zen-4, zer-1, zfp-2, zfyv-19, zgpa-1, zhit-1, zhit-2, zhit-3, zhp-4, zif-1, zig-1, zig-12, zig-13, zig-3, zig-4, zig-6, zig-7, zip-1, zip-10, zip-5, zip-6, zip-8,
zip-9, zipt-11, zipt-15, zipt-2.1, zipt-2.2, zipt-2.3, ZK1010.10, ZK105.1, ZK105.11, ZK105.3, ZK105.6, ZK105.8, ZK1053.7, ZK1055.2, ZK1055.3, ZK1055.4, ZK1055.5, ZK1055.6, ZK1055.7, ZK1058.3, ZK1067.3, ZK1098.11, ZK1098.12, ZK1098.3, ZK1098.6,
ZK112.3, ZK112.4, ZK1127.12, ZK1127.4, ZK1127.5, ZK1128.3, ZK1128.7, ZK1193.4, ZK121.2, ZK1225.1, ZK1225.2, ZK1240.1, ZK1240.11, ZK1240.4, ZK1240.8, ZK1248.11, ZK1248.19, ZK1248.20, ZK1290.1, ZK1290.10, ZK1290.11, ZK1290.14, ZK1290.15, ZK1290.7, ZK1307.3,
ZK1307.4, ZK1307.7, ZK1307.8, ZK1320.11, ZK1320.3, ZK1320.5, ZK1320.7, ZK154.4, ZK154.5, ZK154.6, ZK177.1, ZK177.3, ZK177.9, ZK180.5, ZK185.4, ZK185.5, ZK218.11, ZK218.8, ZK228.13, ZK262.20, ZK265.7, ZK285.2, ZK287.7, ZK353.5, ZK354.7,
ZK354.9, ZK380.4, ZK380.5, ZK39.10, ZK402.1, ZK402.5, ZK418.13, ZK418.5, ZK418.7, ZK470.14, ZK484.3, ZK512.1, ZK512.10, ZK512.11, ZK512.2, ZK512.4, ZK54.3, ZK546.19, ZK546.2, ZK550.6, ZK593.2, ZK593.9, ZK616.1, ZK616.3, ZK616.61,
ZK616.8, ZK622.1, ZK632.12, ZK632.14, ZK637.14, ZK643.2, ZK643.5, ZK643.6, ZK652.8, ZK666.11, ZK666.14, ZK666.15, ZK666.2, ZK666.8, ZK669.2, ZK669.5, ZK673.11, ZK686.3, ZK686.5, ZK686.6, ZK688.1, ZK688.12, ZK697.14, ZK697.8, ZK721.3,
ZK721.4, ZK742.3, ZK742.6, ZK757.2, ZK783.3, ZK783.6, ZK783.7, ZK792.4, ZK792.5, ZK795.2, ZK795.3, ZK809.8, ZK809.9, ZK813.3, ZK813.5, ZK813.7, ZK816.1, ZK822.10, ZK822.9, ZK829.1, ZK836.3, ZK856.11, ZK856.14, ZK856.18, ZK856.7,
ZK858.5, ZK858.6, ZK858.8, ZK867.2, ZK896.1, ZK896.4, ZK896.5, ZK897.10, ZK899.2, ZK899.3, ZK899.5, ZK899.6, ZK899.7, ZK909.6, ZK909.7, ZK930.2, ZK945.4, ZK945.7, ZK945.8, ZK973.11, ZK993.2, ZK994.1, zmp-2, zmp-3, znf-207,
znf-474, znf-593, znf-598, znf-622, znfx-1, ztf-11, ztf-13, ztf-14, ztf-16, ztf-17, ztf-2, ztf-20, ztf-22, ztf-23, ztf-25, ztf-26, ztf-28, ztf-30, ztf-31, zwl-1, zyg-1, zyg-11, zzz-1

Transcription factor: unc-86 (Transcription factor unc-86)
